# memory T cell activation

Organism: Mus musculus
Source: Gene Ontology annotations
Aspect: biological process
Evidence codes: IMP mutant phenotype

The change in morphology and behavior of a memory T cell resulting from exposure to a mitogen, cytokine, chemokine, cellular ligand, or an antigen for which it is specific.

Genes annotated directly (2):
- Tcirg1 (T cell, immune regulator 1, ATPase, H+ transporting, lysosomal V0 protein A3): acts upstream of or within, IMP PMID:16542376
- Tnfsf4 (tumor necrosis factor (ligand) superfamily, member 4): involved in, IMP PMID:12496423

Identifier: GO:0035709
Parent terms: is a T cell activation
